GOCC_IGG_IMMUNOGLOBULIN_COMPLEX
Mus musculus, MSigDB 2026.2.Mm, GO cellular component

IgG immunoglobulin complex

Exact source: GO:0071735

Members (9):
- Ighg1 (immunoglobulin heavy constant gamma 1 (G1m marker))
- Ighg2b (immunoglobulin heavy constant gamma 2B)
- Ighg2c (immunoglobulin heavy constant gamma 2C)
- Ighg3 (Immunoglobulin heavy constant gamma 3)
- Igkc (immunoglobulin kappa constant)
- Iglc1 (immunoglobulin lambda constant 1)
- Iglc2 (immunoglobulin lambda constant 2)
- Iglc3 (immunoglobulin lambda constant 3)
- Igll1 (immunoglobulin lambda-like polypeptide 1)
